Disease: congenital nongoitrous hypothyroidism 7
Species: Mus musculus
Database: Alliance of Genome Resources disease annotations
Description: A congenital hypothyroidism characterized by normal-to-low T4 and normal-to-high thyrotropin levels, with reduced or absent pituitary responsiveness to thyrotropin-releasing hormone that has material basis in homozygous or compound heterozygous mutation in the TRHR gene on chromosome 8q23.1.
Identifier: DOID:0111836
Synonyms: central hypothyroidism due to TRH receptor deficiency; CHNG7; generalized thyrotropin-releasing hormone resistance; resistance to thyrotropin-releasing hormone syndrome; TRH resistance syndrome; TRHR-RELATED CONDITION
Parent terms: is a autosomal recessive disease; is a Congenital Nongoitrous Hypothyroidism
Evidence codes: IEA electronic annotation

Associated genes (1):
- Trhr (thyrotropin releasing hormone receptor): implicated via orthology, IEA based on TRHR (Hsa)
